Organism: Caenorhabditis elegans
Source: Alliance of Genome Resources disease annotations
Evidence codes: IEA electronic annotation

Associated genes (1):
- maf-1 (Neural retina-specific leucine zipper protein): implicated via orthology, IEA based on NRL (Hsa)

Disease: enhanced S-cone syndrome 2
A retinal disease that is characterized by an increased number of cones in the retina, primarily those expressing S-cone opsins that has material basis in compound heterozygous and homozygous mutation in the NRL gene on chromosome 14q11.
Identifier: DOID:0061232
Synonyms: ESCS2
Parent terms: is a enhanced S-cone syndrome
